Phenotype: resistance to chemicals: increased (sampangine)
Species: Saccharomyces cerevisiae S288C
Database: Saccharomyces Genome Database phenotype annotations
Parent terms: is a resistance to chemicals: increased

Genes whose perturbation gives this phenotype (1):
- CIN5 (Cin5p): overexpression, classical genetics PMID:18156292
